Organism: Homo sapiens
Source: ChEA3 tissue library, upper GI
Content: genes co-expressed with the factor in samples of this tissue

Co-expressed genes (300):
RP11-328P23.3, RP11-148O7.2, AC092384.1, RP5-998G20.1, RP11-241M13.2, HIRAP1, RBMXL3, RP11-62C3.10, CHCHD4P4, FAM47A, AGGF1P6, AC017028.1, SDHDP2, KIR3DS1, AC104073.1, RP11-172C16.5, RP11-613E4.4, SRD5A3P1, RP11-578F21.6, PCK1, AC024060.1, SLC32A1, PVRIG2P, BCRP8, RP11-440E5.1,
CTB-25J19.1, SPMAP2L, RP11-7G12.2, AC096649.1, H3-4, URAD, RP11-434H6.2, SLC6A7, ZNF965P, PRB1, FOXE3, RP11-47A17.2, RXFP4, GAL3ST2, GSG1L, MUC2, NXPE1, RP11-697N18.2, KCNA6, CHAT, FKBP1AP2, TMEM72, ELOA2, CTC-344H19.6, RP11-382N13.3,
KB-1247B1.1, GPT, NXPE4, CCDC92B, DUSP8P2, PCDH8P1, RP11-212F11.1, ALG1L8P, YTHDF1P1, RPS3P2, NRSN1, RP4-659I19.1, RP11-95J11.1, DDI1, ATOH1, UGT1A13P, WFDC6, RP11-407N17.2, CEACAM16, MYL6BP1, RP11-15J10.9, DADB-127H9.10, NEU4, AC018867.1, GP9,
STUM, SP8, CDC42EP3P1, RP11-43P8.2, RP11-560G2.2, DISP2, YR211F11.2, RP11-77K12.1, RP11-451H23.1, RP5-1061H20.3, OAZ2, TRBV29OR9-2, AC005838.2, WNK2, OMP, RP11-349G13.3, AC129492.1, MTCO3P9, REPS2, PPP2R2DP1, CTD-3222D19.2, LA16C-360H6.2, AJM1, GRIN1, CDX2,
RP11-343B22.2, ITIH3, LEFTY1, CDX1, RP11-172C16.4, SOWAHA, SPACA4, ANGPTL8, FCGBP, RP11-795J1.2, HTATSF1P2, AIFM3, PHGR1, CTAGE14P, RP11-379I19.2, KLK15, H2AZP6, NOTCH1, RP11-678G14.5, ZNF511-PRAP1, GULOP, RETNLB, HAND1, MYO7B, RP11-169D4.4,
PROB1, BUB1P1, TMEM238, SKOR2, HSD11B2, TYRO3P, AMN, DGKZP1, RP11-346C16.2, RP11-255H23.5, NEURL1, RP11-641C17.1, ZFHX3, LGALS4, TRAJ33, KCNJ9, DGKQ, RP11-823P9.3, ARL2BPP7, CA7, RP4-775C13.2, RPL35AP30, ZIC3, MS4A12, TRPM4,
SBF1P1, ANKRD30BL, RP11-208G20.3, SLC25A6P3, HOXA11, RP11-131O15.2, PRELID1P3, ARHGEF10L, CTD-2266L18.1, OR2A13P, WFDC13, ANO7, RP11-780M14.1, CES3, RP11-478C6.1, ABCG8, FOXD2, RP11-232A1.2, GUSBP8, GNG10P1, POLR2KP2, CTC-398G3.6, RNF113B, PTGDR, RP11-141C7.3,
AC019206.1, TPM3P7, QTRT1P1, LETM1P2, CC2D1A, RP11-1007J8.1, AC003005.4, RP11-497H16.5, ACSS2, UGT1A9, NPY4R, AC114812.5, PADI2, MYO1D, CDHR1, TNRC18, EIF4HP2, SPIRE2, AC009299.5, C17orf100, TUBAL3, CCNJP2, RP11-424M22.1, RP11-314N13.10, RP11-12J10.3,
KRT19P6, SH3GL1P2, MYO9B, RP11-15E1.6, HMGA1P2, AGGF1P2, RP11-807H22.6, HS3ST2, RP11-443P15.2, RAET1M, DUX4L9, CDSN, POU3F3, RP11-181D18.4, ABCC6, RP11-357K9.2, SIPA1L3, ATP2A3, LLNLR-276E7.1, ZZEF1, RP11-666F17.2, ABR, SATB2, NXPE2, MPST,
KCNV2, NRARP, PCNAP1, ATF4P3, RP11-354B3.1, CTC-507E2.2, USP35, RP11-12D24.6, RP11-110J1.2, DDTP1, AC133644.3, UBE2FP1, DTX2P1, RP11-476C8.2, RP11-125O5.2, RP11-157L3.10, PKD1P1, VPS51, MAB21L2, XXBAC-B476C20.11, GOLGA2, RP11-861L17.2, CTD-2547E10.3, RP11-178C3.8, CCDC87,
RP4-800G7.3, Z98941.1, RP11-525G12.1, TFAP2E, BEST2, KRTAP21-4P, EPPK1, TRIM15, ZNRF2, PHB1P5, ERN2, RP11-71C5.2, RP11-266I3.9, RAB19, RP11-702C7.1, SNRNP70, KB-226F1.4, RP5-1166A24.1, LDHD, CAPN15, FBXL8, CLIP2, HOXC12, NHERF4, IL17RE,
LLGL2, HS3ST4, HNRNPUL2-BSCL2, RPS4XP14, BAIAP2L2, RP11-379K17.9, LRRC26, D2HGDH, CTD-2012J19.1, GAPDHP27, IKBKGP1, BICDL2, BTNL2, EPS8L3, RP11-5A19.5, OR5G3, THEM6, RP11-335E14.1, ENTPD8, KLK3, SACK1E, RPL27P12, FAM27B, MZT1P1, MYH14

Transcription factor: FOXF2 (forkhead box F2)
